GO term: gastric acid secretion
Species: Sus scrofa
Database: Gene Ontology annotations
Description: The regulated release of gastric acid (hydrochloric acid) by parietal or oxyntic cells during digestion.
Identifier: GO:0001696
Parent terms: is a digestive system process; is a acid secretion
Child terms with annotated genes: gastrin-induced gastric acid secretion (1)
Aspect: biological process
Evidence codes: IEA electronic annotation

Genes annotated directly: involved in, IEA (4):
- CHRM5 (cholinergic receptor muscarinic 5)
- HRH2 (histamine receptor H2)
- KCNQ1 (potassium voltage-gated channel subfamily Q member 1)
- SLC26A7 (solute carrier family 26 member 7)
